# GO0030307 positive regulation of cell growth

Organism: Homo sapiens
Source: miEAA, miRWalk GO mature

microRNAs (117):
hsa-miR-34c-5p, hsa-miR-155-5p, hsa-miR-186-5p, hsa-miR-200c-3p, hsa-miR-324-3p, hsa-miR-299-3p, hsa-miR-132-3p, hsa-miR-214-3p, hsa-miR-196a-5p, hsa-miR-302d-3p, hsa-miR-181a-5p, hsa-miR-204-5p, hsa-miR-181d-5p, hsa-miR-194-5p, hsa-miR-181b-5p, hsa-miR-589-5p, hsa-miR-146a-5p, hsa-miR-302c-3p, hsa-miR-218-5p, hsa-let-7c, hsa-miR-29a-3p, hsa-let-7d-5p, hsa-miR-451a, hsa-miR-25-3p, hsa-miR-29b-3p,
hsa-miR-326, hsa-miR-125b-5p, hsa-miR-548d-3p, hsa-miR-100-5p, hsa-miR-20a-5p, hsa-miR-96-5p, hsa-miR-1260b, hsa-miR-505-5p, hsa-miR-205-5p, hsa-miR-296-5p, hsa-miR-1-3p, hsa-miR-624-3p, hsa-miR-449a, hsa-miR-935, hsa-miR-506-3p, hsa-miR-99a-5p, hsa-miR-9-5p, hsa-let-7a-5p, hsa-miR-148a-3p, hsa-miR-124-3p, hsa-miR-503-5p, hsa-miR-125a-5p, hsa-miR-7-5p, hsa-miR-484, hsa-miR-522-3p,
hsa-miR-1296-5p, hsa-miR-136-5p, hsa-miR-149-3p, hsa-miR-26b-5p, hsa-miR-128-3p, hsa-miR-181c-5p, hsa-let-7c-5p, hsa-miR-153-3p, hsa-miR-182-5p, hsa-miR-30a-5p, hsa-miR-630, hsa-miR-372-3p, hsa-miR-21-5p, hsa-miR-15a-5p, hsa-miR-629-3p, hsa-miR-320a-3p, hsa-miR-429, hsa-miR-196b-5p, hsa-miR-16-5p, hsa-miR-335-5p, hsa-miR-224-5p, hsa-miR-193b-3p, hsa-miR-215-5p, hsa-miR-24-2-5p, hsa-miR-331-3p,
hsa-miR-140-5p, hsa-miR-143-3p, hsa-miR-185-5p, hsa-miR-877-3p, hsa-miR-1270, hsa-miR-302a-3p, hsa-miR-302b-3p, hsa-miR-195-5p, hsa-miR-200b-3p, hsa-miR-192-5p, hsa-miR-34b-5p, hsa-miR-27b-3p, hsa-miR-20a-3p, hsa-miR-620, hsa-let-7b-5p, hsa-miR-559, hsa-miR-17-5p, hsa-miR-15b-5p, hsa-miR-142-3p, hsa-miR-197-3p, hsa-miR-130b-5p, hsa-miR-29c-3p, hsa-miR-145-5p, hsa-miR-199b-5p, hsa-miR-138-5p,
hsa-miR-103a-3p, hsa-miR-421, hsa-miR-455-3p, hsa-miR-378a-3p, hsa-miR-30a-3p, hsa-miR-744-5p, hsa-miR-141-3p, hsa-miR-34b-3p, hsa-miR-122-5p, hsa-miR-92b-3p, hsa-miR-375-3p, hsa-miR-101-3p, hsa-miR-92a-3p, hsa-miR-199a-5p, hsa-miR-34a-5p, hsa-miR-98-5p, hsa-miR-365a-3p
